Organism: Homo sapiens
Source: DSigDB
Evidence: text mining of abstracts

Genes named with it (1):
- MTG1 (mitochondrial ribosome associated GTPase 1): PMID 22272281, 22064072, 19813727, 24463734, 22787144, 24855948

Compound: 5'-Guanylylmethylenediphosphonate
